# GMP catabolic process

Organism: Gallus gallus
Source: Gene Ontology annotations
Aspect: biological process
Evidence codes: IEA electronic annotation; ISS sequence or structural similarity

The chemical reactions and pathways resulting in the breakdown of GMP, guanosine monophosphate.

Genes annotated directly (2):
- HPRT1 (hypoxanthine phosphoribosyltransferase 1): involved in, ISS
- NT5M (5',3'-nucleotidase, mitochondrial): involved in, IEA

Identifier: GO:0046038
Synonyms: GMP breakdown; GMP catabolism; GMP degradation
Parent terms: is a purine ribonucleotide catabolic process; is a purine ribonucleoside monophosphate catabolic process; is a GMP metabolic process
